Relations of Homo sapiens KCNJ12 in MSigDB transcription factor motif sets, through Pathway Commons

KCNJ12 has its expression controlled by FOXF2; GTF3A; TFAP2C.